Curated Gene Ontology annotations of one organism
Evidence codes: IDA direct assay

enzyme inhibitor activity (molecular function, GO:0004857)
- Q5EPH2 (Carboxypeptidase inhibitor): enables, IDA PMID:15561703

metalloendopeptidase inhibitor activity (molecular function, GO:0008191)
- Q5EPH2: enables, IDA PMID:15561703

acquisition of nutrients from host (biological process, GO:0044002)
- Q5EPH2: involved in, IDA PMID:15561703

Organism: Rhipicephalus bursa
